Gene-disease associations from all sources, text mining included, DisGeNET
Organism: Homo sapiens

Congenital analbuminemia: ALB
Congenital anomalies of fetus: AFP, THOP1, WDR35, LINC00273
Congenital anomaly of aortic arch: DGCR, MTHFR, SLC2A3, TBX1, CHD7
Congenital anomaly of bile ducts: HNF1B, ZEB2, INVS, LMLN
Congenital anomaly of cardiovascular system (disorder): SMAD6, VEGFA
Congenital anomaly of cerebrovascular system: ACTA2, RAF1
Congenital anomaly of coronary artery: PCYT1A, POFUT1, CERNA3
Congenital anomaly of eyelid: FOXL2
Congenital anomaly of finger: AGBL2
Congenital anomaly of gastrointestinal tract: RFX6, FOXF1, ACD
Congenital anomaly of ischium: SLC20A2
Congenital anomaly of joint: WNT9A, WNT9B
Congenital anomaly of rectum: COX7B, HCCS, NDUFB11, PIGV
Congenital anomaly of retina: RS1
Congenital anomaly of the bladder: CHRM3, CTSL, SERPINA13P
Congenital anomaly of tongue: FGF10, PPM1F
Congenital anosmia: CNGA2, TENM1, PROK2
Congenital aphakia: FOXE3
Congenital aplasia of inner ear: FGF3, COX8A
Congenital atransferrinemia: TF, INHCAP, FXN
Congenital atresia of aortic valve: NKX2-5
Congenital atresia of colon: TTC7A, PALB2
Congenital atresia of ileum: TTC7A
Congenital atresia of large intestine: ARSD
Congenital atresia of larynx: FRAS1
Congenital atresia of rectum: RAD51C, TCTN3
Congenital atresia of trachea: MGP, GRIP1, HYLS1, KIF7
Congenital atresia of vas deferens: HNF1B
Congenital atrophy of thyroid: IGSF1
Congenital bilateral ptosis: IGF1, COG4, IGSF1, KIF21A
Congenital bile acid synthesis defect type 3: CYP7B1
Congenital bronchogenic cyst: AKT1, BRAF, PRKAR1A, PTEN
Congenital cardiomyopathy: KIF20A
Congenital cardiovascular disorder: TBX1
Congenital central diabetes insipidus: WFS1
Congenital central hypothyroidism due to thyrotropin-releasing hormone receptor deficiency: TRHR
Congenital chloride diarrhea: SLC26A3, CFTR, SLC26A5
Congenital color blindness: G6PD
Congenital condition: PAX6, RET, SLC16A2
Congenital conductive hearing loss: ALX3, NOG
